# DCX

Organism: Homo sapiens
Source: Enrichr library BioPlex 2017
Set type: proteins that physically interact with the named protein or belong to its complex
Resource: http://bioplex.hms.harvard.edu/

Genes (15):
AGTR1, CUL1, DCLK1, DGUOK, DIS3, DNAAF2, DPF3, HAX1, LGALS9C, MTERF2, NDUFA10, NMNAT3, NUFIP1, RGL4, RNF13
